Organism: Homo sapiens
Source: Harmonizome dataset GeneRIF Biological Term Annotations
Set type: biological term
Association: gene-biological term associations from literature-supported statements describing functions of genes
Measurement: association by literature curation

Genes (88):
ACE, ADIPOQ, AGER, AGT, AGTR1, ANXA5, BCHE, CAT, CCL2, CCL5, CD40, CD40LG, CDKN1B, CETP, CIITA, CKM, CRP, CST3, CXCL8, EPHX2, ESR1, FAS, GJA4, GPX1, HABP2,
HMOX1, ICAM1, IFNG, IFNGR1, IFNGR2, IGF1, IL10, IL1B, IL1RN, IL33, IL36RN, IL6, INS, ITGAL, ITGAV, ITGB3, LEP, LPA, MBL2, MIR143, MIR145, MIR16-1, MMP1, MMP2, MMP3,
MMP9, NOS3, NPPB, NQO1, NR4A2, OSM, P2RY12, PARVB, PDE1A, PDGFB, PLA2G7, PON1, PPARA, PPARG, RETN, RNASE3, ROS1, RXRA, S100A8, SELE, SELP, SELPLG, SERPIND1, SERPINE1, SERPING1,
SOD1, SPP1, TGFB1, THBS1, TLR2, TLR4, TNF, TNFSF10, TP53, UCP3, VCAM1, VDR, VEGFA

Set: restenosis
